Organism: Homo sapiens
Source: miEAA, GO Annotations indirect mature

microRNAs (3):
hsa-miR-590-3p hsa-miR-186-3p hsa-miR-335-5p

microRNA set: amino acid biosynthetic process (GO:0008652)
